# atrial heart septal defect 8

Organism: Rattus norvegicus
Source: Alliance of Genome Resources disease annotations
Evidence codes: IEA electronic annotation

An atrial heart septal defect that has material basis in heterozygous mutation in the CITED2 gene on chromosome 6q23.3.

Associated genes (1):
- Cited2 (Cbp/p300 interacting transactivator with ED-rich tail 2): implicated via orthology, IEA based on CITED2 (Hsa)

Identifier: DOID:0110113
Synonyms: ASD8; atrial septal defect 8
Parent terms: is a autosomal dominant disease; is a atrial heart septal defect
